# primitive hemopoiesis

Organism: Xenopus laevis
Source: Gene Ontology annotations
Aspect: biological process
Evidence codes: IMP mutant phenotype; ISS sequence or structural similarity

A first transient wave of blood cell production that, in vertebrates, gives rise to erythrocytes (red blood cells) and myeloid cells.

Genes annotated directly (2):
- nap1l1.S (nucleosome assembly protein 1 like 1 S homeolog): acts upstream of or within, IMP PMID:15811954
- nap1l1.L (nucleosome assembly protein 1 like 1 L homeolog): acts upstream of or within, ISS

Identifier: GO:0060215
Synonyms: primitive haematopoiesis; primitive haemopoiesis
Parent terms: is a embryonic hemopoiesis
